L-serine transmembrane transporter activity
Drosophila melanogaster, Gene Ontology annotations

Enables the transfer of L-serine from one side of a membrane to the other. L-serine is the L-enantiomer of 2-amino-3-hydroxypropanoic acid.

Identifier: GO:0015194
Parent terms: is a L-amino acid transmembrane transporter activity
Aspect: molecular function
Evidence codes: IDA direct assay

Genes annotated directly (2):
- Sfxn1-3 (Sideroflexin 1/3): enables, IDA PMID:30442778
- Sfxn2 (Sideroflexin 2): enables, IDA PMID:30442778
